Organism: Schizosaccharomyces pombe
Source: Gene Ontology annotations
Aspect: molecular function
Evidence codes: IBA biological aspect of ancestor; IEA electronic annotation; ISO sequence orthology

Genes annotated directly (7):
- aha1: enables, IEA
- bag101: enables, IEA; IBA
- bag102: enables, IEA; IBA
- git7 (co-chaperone Git7): enables, IEA; ISO (has input hsp90) PMID:22461145
- jac1 (DNAJ domain-containing protein Jac1): enables, IEA
- mge1: enables, IEA
- tim44 (TIM23 translocase complex subunit Tim44): enables, IEA; IBA

Genes annotated directly: enables, IBA (8):
hsp10, hsp104, mcp60, pfd6, psi1, scj1, SPOM_SPCC63.13, wos2

Further genes annotated to more specific terms (15):
- SPOM_SPAC1071.09C (putative DNAJC9 family protein)
- zuo1 (zuotin)
- rsp1 (random septum position protein, DNAJ domain protein Rsp1)
- dph4 (diphthamide biosynthesis protein Dph4)
- SPOM_SPAC4H3.01 (DNAJ domain-containing protein type Caj1/Djp1)
- xdj1 (DNAJ protein Xdj1)
- ucp7 (UBA/TPR/DNAJ domain protein Ucp7)
- SPOM_SPBC3E7.11C (DNAJ domain-containing protein type Caj1/Djp1)
- cns1
- mas5 (DNAJ domain-containing protein Mas5)
- SPOM_SPBC17A3.05C (J domain-containing protein)
- sec63 (translocation subcomplex subunit Sec63)
- erj5 (DNAJ domain-containing protein Erj5)
- sec67 (translocation subcomplex subunit Sec72)
- SPOM_SPAC4G9.19 (DNAJB family protein)

GO term: protein-folding chaperone binding
Binding to a chaperone protein, a class of proteins that bind to nascent or unfolded polypeptides and ensure correct folding or transport.
Identifier: GO:0051087
Synonyms: chaperone protein binding
Parent terms: is a protein binding
Child terms with annotated genes: Hsp70 protein binding (19)
